# mir-103

Organism: Homo sapiens
Source: miEAA, miRBase Family precursor

microRNAs (5):
hsa-mir-103a-1, hsa-mir-103a-2, hsa-mir-103b-1, hsa-mir-103b-2, hsa-mir-107
